Sin3-type complex
Candida albicans SC5314, Gene Ontology annotations

Any of a number of evolutionarily conserved histone deacetylase complexes (HDACs) containing a core consisting of a paired amphipathic helix motif protein (e.g. Sin3p in S. cerevisiae, Pst1 in S. pombe or Sin3A in mammals) at least one class I histone deacetylase (e.g. Rpd3p in S. cerevisiae, Clr6 in S. pombe, or HDAC1 and HDAC2 in mammals), and at least one WD40 repeat protein (e.g. Ume1p in S. cerevisiae, Prw1 in S. pombe, or RbAp46 and RbAp48 in mammals). These complexes also contain a variable number of other proteins that direct histone binding, DNA binding, or add other functionality to the complex.

Identifier: GO:0070822
Parent terms: is a histone deacetylase complex; part of nuclear chromosome; part of chromatin
Child terms with annotated genes: Rpd3S complex (2); Rpd3L complex (6)
Aspect: cellular component
Evidence codes: IBA biological aspect of ancestor

Genes annotated directly: part of, IBA (4):
- CAALFM_C204130WA (Rpd3L histone deacetylase complex subunit)
- CAALFM_C303150WA (uncharacterized protein)
- CAALFM_CR06780WA (uncharacterized protein)
- SIN3 (transcriptional regulator)

Further genes annotated to more specific terms (8):
CAALFM_C205510CA, CAALFM_C401780CA, CAALFM_C603290WA, CAALFM_C702110WA, EAF3, HAT2, PHO23, UME1
